# TMPRSS4

Organism: Homo sapiens
Source: miEAA, miRTarBase mature

microRNAs (32):
hsa-miR-1262, hsa-miR-1299, hsa-miR-1827, hsa-miR-1910-3p, hsa-miR-298, hsa-miR-34b-3p, hsa-miR-3529-3p, hsa-miR-3614-5p, hsa-miR-3929, hsa-miR-4478, hsa-miR-4635, hsa-miR-4649-3p, hsa-miR-4701-3p, hsa-miR-4709-3p, hsa-miR-4738-3p, hsa-miR-4782-5p, hsa-miR-485-5p, hsa-miR-516b-5p, hsa-miR-543, hsa-miR-5706, hsa-miR-6128, hsa-miR-6500-3p, hsa-miR-6511a-5p, hsa-miR-665, hsa-miR-6736-3p,
hsa-miR-6736-5p, hsa-miR-6746-5p, hsa-miR-6771-5p, hsa-miR-6787-3p, hsa-miR-6884-5p, hsa-miR-7160-5p, hsa-miR-875-3p
